Transcription factor: oef-1 (C2H2-type domain-containing protein)
Species: Caenorhabditis elegans
Database: TransmiR v3, ChIP-seq

Level 1: binding at a predicted promoter (2):
cel-mir-356a, cel-mir-249
